Transcription factor: NKX2-6 (NK2 homeobox 6)
Species: Homo sapiens
Database: ChEA3 tissue library, heart
Content: genes co-expressed with the factor in samples of this tissue

Co-expressed genes (300):
C1QTNF4, IRX2, TRPC3, OBSL1, KCNH7, FAM201B, HCN4, LRRN4, NKX2-5, SMAD6, ADGRG7, CACNA1D, PCDHAC1, FBN2, WDR86, RIMS3, ADGRB2, PCDHB8, KLHL14, SHROOM2, GJA3, KIF26B, ZSCAN1, IRX1, RP11-1348G14.6,
TBX10, BMP2, DACT1, PRRT4, EPHB3, TBX2, SLC34A3, MMP15, GATA5, COL22A1, ANKRD63, VWDE, SPSB4, OTOGL, ATP1A1, RTN4RL1, WFIKKN1, MIR1915HG, IRX4, CPS1, CACNG6, SORCS1, VCAM1, NTN3, SORCS3,
SPATA25, NEURL2, SRCIN1, IRX2-DT, KIF26A, DOK4, COL18A1, LBH, IGSF3, GRIA4, ALK, SLIT1, PSAPL1, ASTN1, EXTL3, MEIS2, RADIL, CENPVL3, RP11-561C5.4, JPH3, KIAA0319, TAFA4, ARHGAP45, AP000344.4, PTH1R,
CNTN5, USH1G, ESPNP, PGAM1P10, MAGEF1, SDK2, PAQR6, WNT2, SREBF2, ATP6V1G1P4, BAMBI, GNRHR2P1, RP11-290H9.2, RXRG, SMTNL2, RP11-262H14.5, ID4, NRXN1, BMP7, KNDC1, KRT17P8, WNT11, PTH2, TLE6, DHRS13,
RP1-161N10.1, SHD, ERC2, COL11A2, CCDC60, ADRA2B, PFKP, TMEM132A, IL25, ERBB2, PLPPR3, MCRIP2P1, DKKL1, PNMA8B, AL034550.1, EGFEM1P, PCDHA6, RP11-120I21.3, LTBP1, ZNRF3, CTB-60B18.23, COL13A1, ACP3, FGF16, PPFIA2,
IRF2BPL, PNMA8A, MAGED2, KCNQ5, MAN1C1, IGFALS, CITED2, TNNI1, RP11-544M22.13, IL17D, ZNF837, OGDHL, ANKRD16, COL2A1, C9orf50, BNIP3, GATA4, DOC2GP, UNC5B, MSX2, CORO7-PAM16, ABCA7, NINL, COL4A5, PCSK4,
UNC5CL, RPSAP33, IFT140, RNF224, RSPH14, PTPRD, AKAP8L, ZMYM3, RCSD1, KCNN1, EPHA8, RP11-344E13.1, FAM171A2, UNCX, ZNF503, ICAM4, ARHGAP39, ENTREP1, MDK, NISCH, STK26, ARHGAP42, RPS27P25, NT5C3B, SLC16A8,
XKRX, SNX32, CACNA1H, PCDHA2, SH3GL3, LRFN1, SMIM45, KCTD12, ZNF516, PGAM1, C16orf96, EGLN1P1, MGAT3, PCDHA11, RBPMS2P1, NKPD1, RHPN1, RP11-57G22.1, PBX4, ARHGEF4, PLD3, SIAH3, XPO4, PDK1, PIGQ,
AMH, IL17REL, ARTN, RP11-554D14.4, RALYL, RP11-629F19.1, EPPK1, CACHD1, SLC30A3, BBLN, SEPTIN12, PPP1R14BP5, MYCN, TSPAN15, PCDHA8, ZNF74, NLGN3, MEGF8, SOX12, CLCNKA, CDH3, FBXO46, STX16-NPEPL1, GAL3ST3, CROCCP4,
CGNL1, PPFIA4, EPB41L3, DEAF1, SAMD11, OR52D1, SC5D, OR13K1P, WNT5B, PTPRS, BRAT1, CREM, KRT8P4, SLC26A11, CYP2D7, NUP210, PDK3, LYZL4, ZCCHC12, UNC79, SMARCA4, PCDHAC2, HK2, TGFB2, USP22,
ADCY8, TRIM24, CPSF1, NPFFR2, KCTD15, CCDC102A, SMO, REM2, PRKCH, DDI1, SCRIB, SEMA6D, ASPNAT, TMEM121B, ALPK2, TNFRSF19, BBS1, TANC2, SLC29A4, SEPTIN9, CNNM1, C1orf159, VSTM2L, RGS14, EHMT2,
REEP6, ANXA6, GAPDHP22, AC080125.1, ZNF775, ID3, ARK2C, OPRL1, LLGL1, EMILIN2, SLC7A5P2, ZSWIM5, ADAMTS13, GTF3C1, BTAF1, ZNF512B, REPIN1, CLCNKB, PCDHA14, CYFIP2, BEX2, RBM38, PRSS50, PNMA3, TPI1
